KLF16 (KLF transcription factor 16) (part 2 of 2)
Homo sapiens, UniBind robust binding sites

Method: ChIP-seq peaks with a well-placed motif match, within 1000 bases of a transcription start site; from most of the collection's experiments

Genes with a site, most supported first, continued:
CAPNS1, ZNF607, ENSG00000267552, DPF1, PPP1R14A, C19orf33, CATSPERG, AC005625.1, PSMD8, TSLIG3C, CAPN12, AC104534.1, HNRNPL, SYCN, PLEKHG2, TIMM50, DLL3, EID2B, AC011500.3, EID2, ENSG00000269069, TTC9B, SERTAD1, AC010271.2, SERTAD3,
SERTAD3-AS1, BLVRB, LTBP4, NUMBL, SNRPA, ACTMAP, AXL, HNRNPUL1, TGFB1, TMEM91, DMAC2, AC243967.3, LYPD4, POU2F2, ENSG00000254887, MIR4323, MEGF8, CEACAM1, ZNF428, PLAUR, ZNF45, MIR4531, APOC1, RELB, PPP1R13L,
ERCC1, VASP, EML2-AS1, EML2, QPCTL, ENSG00000279407, SIX5, FOXA3, CCDC61, IGFL4, PPP5C, CCDC8, AC008635.1, SLC1A5, NPAS1, SAE1, BBC3, LOC124904731, CCDC9, AC008532.1, DHX34, ENSG00000288827, KPTN, ENSG00000268061, EHD2,
SELENOW, AC011466.3, ODAD1, KDELR1, CA11, BCAT2, HSD17B14, PPP1R15A, BAX, GYS1, RUVBL2, SAXO3, CGB2, ENSG00000267335, CGB1, TRPM4, TEAD2, DKKL1, PTH2, FLT3LG, ENSG00000273189, PRMT1, ENSG00000287001, Metazoa_SRP, KCNC3,
AC008655.2, ENSG00000142539, ENSG00000289950, KLK1, CTU1, ENSG00000269580, ZNF649, ZNF613, ZNF350, ZNF480, AC010320.3, ZNF888, ZNF816, ZNF816-ZNF321P, ZNF160, ENSG00000269842, MYADM, ENSG00000228323, CACNG7, LENG8, LENG8-AS1, ENSG00000186152, KIR3DL2, GP6, PPP1R12C,
AC010327.8, TNNT1, DNAAF3-AS1, ENSG00000267110, UBE2S, SBK3, ZNF865, ZNF580, CCDC106, U2AF2, AC006116.6, ZNF274, ZNF584, ENSG00000232098, ZNF446, AC012313.7, ZBTB45, ADI1, LOC124907725, COLEC11, ENSG00000236008, ID2, ID2-AS1, AC093904.1, ITGB1BP1,
CPSF3, AC082651.4, TAF1B, KLF11, RRM2, HPCAL1, LOC101929691, ODC1, ENSG00000257135, E2F6, GREB1, ENSG00000239899, LOC100506405, TRIB2, AC009486.1, AC009486.2, MIR3125, NBAS, ENSG00000213403, TTC32, ENSG00000271991, PUM2, APOB, ATAD2B, UBXN2A,
TP53I3, AC012073.1, EFR3B, DNMT3A, ENSG00000289567, HADHA, HADHB, KHK, CAD, ZNF513, KRTCAP3, SPATA31H1, ZNF512, ENSG00000259080, AC104695.4, RNA5SP89, WDR43, LBH, LCLAT1, SPAST, SLC30A6, SLC30A6-DT, LTBP1, RASGRP3, STRN,
ENSG00000290100, CDC42EP3, RMDN2, LINC02613, HNRNPLL, SOS1, THUMPD2, PKDCC, VDAC1P13, MTA3, LINC01126, THADA, PPM1B, ENSG00000273106, ENSG00000285542, PREPL, CAMKMT, PRKCE, LINC02583, LOC124906002, ENSG00000284608, CALM2, FBXO11, LOC100506235, FOXN2,
LOC105374593, ENSG00000239995, AC008280.3, AC092839.2, RNU6-433P, RTN4, PPP4R3B-DT, PPP4R3B, CCDC85A, VRK2, AC068193.1, BCL11A, REL, REL-DT, AHSA2P, USP34, USP34-DT, XPO1, UGP2, ENSG00000289943, VPS54, ENSG00000226756, SERTAD2, ENSG00000288986, SLC1A4,
CEP68, LINC02245, LINC03050, C1D, PNO1, DNAAF10, ARHGAP25, ANTXR1, NFU1, AC092431.1, PCBP1-AS1, C2orf42, TIMCC, AC022201.2, ENSG00000235035, FIGLA, ANKRD53, TEX261, LOC105374796, ENSG00000258881, PAIP2B, ZNF638, DYSF, ENSG00000289327, SPR,
SFXN5, DUSP11, ENSG00000287250, ENSG00000257800, MOB1A, MTHFD2, AC073263.2, SLC4A5, DCTN1, C2orf81, RTKN, MOGS, AC005041.5, MRPL53, TTC31, CCDC142, LBX2, LBX2-AS1, AC005041.3, AUP1, HTRA2, LOC102724497, HK2, HK2-DT, MIR5000,
LOC124906195, TMSB10, AC022210.2, CAPG, AC062037.3, USP39, RNU1-38P, ENSG00000229498, ST3GAL5, ENSG00000232504, MRPL35, KDM3A, CHMP3, RPIA, EIF2AK3, AQP7B, ENSG00000261522, LOC100133920, ENSG00000248821, AC012307.1, LMAN2L, CNNM3, ENSG00000289135, ANKRD39, SEMA4C,
FAM178B, ANKRD36, ACTR1B, LOC124900516, TMEM131, TSGA10, AC079447.1, C2orf15, REV1, RNF149, MIR5696, IL1R1, IL18R1, LINC01159, FHL2, LIMS1, GCC2-AS1, ENSG00000259863, MTLN, BCL2L11, TMEM87B, AC093675.1, ZC3H6, TTL, CHCHD5,
NT5DC4, ACTR3, AC110769.2, DDX18, ENSG00000236255, STEAP3, TMEM37, SCTR-AS1, CFAP221, EPB41L5, RNU4ATAC, ENSG00000265451, CLASP1, NIFK-AS1, ENSG00000288524, LIMS2, GPR17, SMPD4, MZT2B, ENSG00000223349, ENSG00000290700, PLEKHB2, SMPD4BP, MZT2A, CDRT15P3,
CCNT2, ENSG00000224043, HNMT, AC092484.1, RBM43, STAM2, AC079790.2, FMNL2, ARL6IP6, PRPF40A, ERMN, ACVR1C, ACVR1, UPP2, PKP4-AS1, MARCHF7, AC009961.1, SCN2A, SCN1A, RN7SKP152, SCN9A, NOSTRIN, BBS5, ENSG00000251569, METTL5,
GAD1, GORASP2, TLK1, DYNC1I2, PDK1, ENSG00000225205, LINC01305, LNPK, AC074286.1, HNRNPA3, AC079305.3, MIR4444-1, NFE2L2, AC079305.1, RBM45, CHROMR, PRKRA, PJVK, UBE2E3, ENSG00000236153, NCKAP1, FSIP2, ENSG00000226747, ITGAV, ASNSD1,
ASDURF, ENSG00000286165, OSGEPL1, OSGEPL1-AS1, AKAP19, HIBCH, GLS, AC005540.1, STAT1, RNU6-169P, SLC39A10, STK17B, C2orf66, SF3B1, MOB4, HSPD1, MARS2, LINC01923, SATB2, KCTD18, NIF3L1, PPIL3, ORC2, ENSG00000183308, CFLAR,
CFLAR-AS1, CASP10, ALS2, BMPR2, AC064836.3, ENSG00000289490, ICA1L, CARF, WDR12, CYP20A1, ENSG00000289294, ABI2, AC080075.1, PPIAP68, NDUFS1, EEF1B2, FASTKD2, MDH1B, MIR3130-2, MIR3130-1, METTL21A, IDH1, IDH1-AS1, CPS1, LANCL1,
ATIC, PECR, TMEM169, SMARCAL1, ENSG00000235042, AAMP, PNKD, CATIP-AS1, ENSG00000288819, CTDSP1, AC021016.3, MIR375, CFAP65-AS1, NHEJ1, CNPPD1, RETREG2, ENSG00000290093, ANKZF1, ATG9A, STK16, GLB1L, DNAJB2, MIR153-1, SPEGNB, ASIC4,
INHA, OBSL1, ACSL3, RHBDD1, ENSG00000290086, AGFG1, MIR5703, TRIP12, FBXO36, CAB39, ITM2C, AC009407.1, LINC00471, NMUR1, PTMA, MIR1244-1, DIS3L2, EIF4E2, TIGD1, MIR5001, EFHD1, ENSG00000237126, ATG16L1, DGKD, AC013726.1,
HJURP, AC112721.2, UBE2F, UBE2F-SCLY, MIR4441, OTOS, ANKMY1, DUSP28, GPR35, PPP1R7, PASK, ATG4B, THAP4, ING5, ENSG00000235151, AL034548.1, C20orf96, ZCCHC3, TRIB3, TBC1D20, SRXN1, SLC52A3, PSMF1, AL110114.1, SNPH,
SDCBP2, SDCBP2-AS1, SIRPG-AS1, SIRPB3P, STK35, SNRPB, ZNF343, CPXM1, PTPRA, UBOX5, FASTKD5, ATRN, AP5S1, PANK2, ENSG00000229539, RNF24, SMOX, LINC01433, AL133396.2, ENSG00000252096, TMEM230, PCNA, CDS2, ENSG00000233578, GPCPD1,
TRMT6, MCM8, ENSG00000286235, DSTN, SNX5, MGME1, ENSG00000279164, GZF1, ENTPD6, NANP, ZNF337-AS1, ENSG00000227195, FRG1CP, ENSG00000291100, ENSG00000282870, ENSG00000282995, LOC107985433, FRG1BP, DEFB123, HM13-IT1, HM13-AS1, ID1, ENSG00000289875, BCL2L1, TTLL9,
DUSP15, PDRG1, ENSG00000226239, KIF3B, ENSG00000287850, ASXL1, AL133343.1, C20orf203, MAPRE1, E2F1, ZNF341, LOC124904890, RALY, RALY-AS1, AHCY, GGT7, TRPC4AP, EDEM2, GDF5, RBM39, ENSG00000289872, SCAND1, DLGAP4, TGIF2, TGIF2-RAB5IF,
RAB5IF, RPN2, SRC, VSTM2L, SNHG17, SNHG11, PPP1R16B, DHX35, ENSG00000261431, AL023803.3, PLCG1, PLCG1-AS1, LPIN3, ENSG00000288843, SRSF6, ENSG00000288000, RN7SL443P, OSER1, OSER1-DT, FITM2, HNF4A-AS1, TTPAL, STK4, STK4-DT, ENSG00000283142,
LOC101929863, ENSG00000233352, RBPJL, SYS1, SYS1-DBNDD2, DBNDD2, TNNC2, SNX21, CTSA, NEURL2, SLC12A5-AS1, KCNB1, SLC9A8, SPATA2, RNF114, SNAI1, AL161937.1, LINC01275, LINC01270, RIPOR3, PARD6B, BCAS4, ADNP, ADNP-AS1, ENSG00000235415,
ENSG00000287886, PFDN4, AL109806.2, CTCFL, STX16, STX16-NPEPL1, GNAS, SYCP2, FAM217B, ADRM1, LAMA5, AL499627.1, TCFL5, DIDO1, GID8, ENSG00000272259, MIR124-3, YTHDF1, PPDPF, PTK6, ARFRP1, ZGPAT, ENSG00000273154, SLC2A4RG, TPD52L2,
ENSG00000268858, ENSG00000290226, UCKL1, LOC102724023, SAMSN1, GAPDHP16, ENSG00000234159, AP000477.2, ATP5PF, GABPA, ENSG00000156273, MIS18A, ENSG00000238220, SYNJ1, PAXBP1-AS1, PAXBP1, EPCIP-AS1, ENSG00000223799, IL10RB, TMEM50B, LINC01426, ENSG00000159216, ENSG00000230212, MORC3, AP000692.2,
AP001432.1, DYRK1A, AP001437.1, AP001437.2, BRWD1, ENSG00000255568, HMGN1, GET1, PCP4, UBASH3A, CSTB, RRP1, AATBC, ENSG00000288593, TRAPPC10, ENSG00000228709, ITGB2, SSR4P1, ADARB1, POFUT2, ENSG00000223768, MIR6815, ENSG00000288885, LSS, MCM3AP-AS1,
MCM3AP, YBEY, C21orf58, PCNT, ENSG00000283023, IL17RA, BID, SEPTIN5, GP1BB, RTN4R, AC007663.4, TMEM191C, UBE2L3, IGLV1-51, ZDHHC8BP, LOC124900476, CHCHD10, DERL3, MIF, CRYBB2P1, MYO18B, HSCB, CHEK2, RHBDD3, EWSR1,
GAS2L1, AC000035.1, THOC5, ENSG00000289846, ENSG00000249590, RNU6-564P, AC004832.4, OSBP2, AC004542.1, AC004542.2, SELENOM, LIMK2, PATZ1, ENSG00000213888, DRG1, EIF4ENIF1, AL096701.4, PRR14L, RTCB, TOM1, AL008635.1, Z82244.2, Z82244.1, MB, Z95114.4,
Z82215.1, MYH9, AL022313.2, MPST, IL2RB, LGALS2, GGA1, LGALS1, GCAT, POLR2F-AS1, TOMM22, ENSG00000228274, SUN2, APOBEC3B, TMA7B, SACK1F, TNRC6B, MRTFA, RANGAP1, ZC3H7B, SREBF2, TNFRSF13C, NDUFA6, NDUFA6-DT, LOC101927344,
POLDIP3, Z93241.1, RNU12, CYB5R3, TTLL1, Z82214.1, LINC00229, PRR5, SIRAL2, LOC730668, LOC124905134, TBC1D22A, LINC00898, EPIC1, PIM3, MIR6821, MLC1, MOV10L1, ENSG00000273137, MAPK11, PPP6R2, SCO2, SYCE3, CRBN, BHLHE40,
BHLHE40-AS1, ARL8B, OXTR, THUMPD3-AS1, TADA3, ARPC4, ARPC4-TTLL3, CRELD1, AC022007.1, BRK1, AC022001.2, TAMM41, TSEN2, MKRN2, ENSG00000223398, LINC00620, CHCHD4, TMEM43, CAPN7, COL6A4P1, EAF1, METTL6, ANKRD28, AC090945.1, SAP18P3,
KAT2B, RPL15, NKIRAS1, NR1D2, THRB, ENSG00000228791, ENSG00000229421, ENSG00000272282, CMTM6, PDCD6IP, PDCD6IP-DT, VILL, PLCD1, XYLB, EXOG, CSRNP1, AC092053.2, EIF1B, ENTPD3-AS1, CTNNB1, SS18L2, SEC22C, ENSG00000289558, NKTR, ABHD5,
SACM1L, ENSG00000230530, CCR1, PRSS50, PRSS43P, NBEAL2, ENSG00000280173, SCAP, ELP6, CDC25A, NME6, ENSG00000289043, TREX1, SLC26A6, ENSG00000228350, NCKIPSD, P4HTM, LOC124909376, QRICH1, ENSG00000290315, KLHDC8B, USP4, RNF123, MST1, GMPPB,
INKA1, MIR5193, UBA7, MON1A, GNAI2, MIR5787, LINC03143, SEMA3B, MIR6872, HEMK1, AC096920.1, MAPKAPK3, RBM15B, DCAF1, RAD54L2, IQCF2, PARP3, RRP9, ABHD14B, ABHD14A-ACY1, ABHD14A, ENSG00000272762, WDR82, PPP2R5CP, AC097015.1,
SELENOK, ENSG00000289063, CCDC66, DNAH12, SLMAP, RPP14, HTD2, ATXN7, SCAANT1, PSMD6, EOGT, ENSG00000244513, FOXP1, UBE2Q2P9, CCDC137P1, AC112219.2, AC134508.2, ENSG00000163602, ENSG00000242960, GBE1, PROS1, CPOX, PCNP, LINC01990, LINC01215,
AC117430.1, SLC35A5, ATG3, RMP64, NEPRO-AS1, GRAMD1C, IGSF11, B4GALT4, KPNA1, LOC107984000, KALRN, SLC41A3, LOC124909425, PLXNA1, RPN1, RAB7A, RN7SL698P, ACAD9-DT, ISY1, ISY1-RAB43, ENSG00000288996, RPL32P3, COL6A5, ENSG00000250129, NUDT16,
NUDT16-DT, CPNE4, UBA5, ACAD11, BFSP2-AS1, ANAPC13, CEP63, ENSG00000288700, MSL2, PCCB, STAG1, STAG1-DT, SLC35G2, AC096992.2, NME9, PIK3CB, ENSG00000249540, RNF7, ENSG00000285558, ATR, DIPK2A, PLSCR2, HLTF, HLTF-AS1, HPS3,
ENSG00000240216, TSC22D2, LOC101928105, MBNL1, MBNL1-AS1, GMPS, TIPARP, LINC00886, SHOX2, RSRC1, IL12A, KPNA4, KRT8P12, LINC01322, GPR160, PRKCI, SKIL, TNIK, ENSG00000279673, FNDC3B, NCEH1, AC108667.2, ECT2, H3P13, AC125613.1,
SOX2-OT, ENSG00000276690, MCCC1, B3GNT5, ENSG00000289859, MCF2L2, SNHG33, ABCC5, EIF2B5, ENSG00000272721, AP2M1, ABCF3, MIR1224, ALG3, EEF1AKMT4, EEF1AKMT4-ECE2, POLR2H, EPHB3, AC107294.1, AC107294.3, TRA2B, EIF4A2, AC112907.3, ST6GAL1, RPL39L,
BCL6, ENSG00000289331, ENSG00000290021, CCDC50, OPA1, EEF1A1P23, LINC02026, LOC102724877, ENSG00000289385, HES1, ATP13A3, ENSG00000233058, TMEM44, ENSG00000229334, LSG1, XXYLT1, TNK2, ENSG00000224614, ENSG00000289747, RNU7-18P, TFRC, LINC00885, ENSG00000289219, DYNLT2B, TM4SF19-AS1,
ENSG00000272741, UBXN7, UBXN7-AS1, RNF168, NAA50P2, ENSG00000225770, ENSG00000232065, PAK2, MELTF-AS1, MELTF, FYTTD1, RUBCN, LRCH3, ENSG00000226435, ENSG00000291192, ENSG00000290937, ATP5ME, MYL5, IDUA, MAEA, AC078852.2, SLBP, NSD2, ZFYVE28, CFAP99,
ENSG00000249673, TMEM128, ENSG00000289032, MRFAP1L2, LINC02482, TBC1D14, SH3TC1, ACOX3, WDR1, ENSG00000289865, BOD1L1, MIR5091, ENSG00000250634, ZBED11, ENSG00000288606, LCORL, SOD3, CCDC149, PI4K2B, SEPSECS, ENSG00000281501, ZCCHC4, RBPJ, ENSG00000286212, TLR6,
ENSG00000249207, RFC1, SMIM14, SMIM14-DT, PDS5A, N4BP2, ENSG00000205794, LINC02265, ENSG00000249216, LINC00682, ATP8A1, ENSG00000260519, ENSG00000242262, SLAIN2, DCUN1D4, TMEM165, SRD5A3-AS1, CEP135, EXOC1-AS1, AC069307.1, CENPC, UBA6, UBA6-DT, ENAM-AS1, UTP3,
MOB1B, MOB1B-AS1, DCK, ADAMTS3, ENSG00000250339, G3BP2, SDAD1, NUP54, ENSG00000286074, SCARB2, CCNG2, CNOT6L, ENSG00000289379, MRPL1, AC112253.1, ANTXR2, RPSAP39, FGF5, HNRNPD, ENSG00000272677, LIN54, GPAT3, AFF1, KLHL8, HSD17B11,
NUDT9, TIGD2, SMARCAD1, SMARCAD1-DT, PDLIM5, METAP1, SLC39A8, ENSG00000248161, UBE2D3, ENSG00000246560, CISD2, CXXC4-AS1, PPA2, LEF1, CASP6, AC098798.1, ZGRF1, LARP7, SNHG8, SNORA24, GTF2IP12, ENSG00000291203, ANXA5, TRPC3-AS1, BBS12,
ENSG00000224786, HSPA4L, LARP1B, PGRMC2, LINC02615, LOC101927259, JADE1, SLC7A11, ELF2, ENSG00000288785, RAB33B-AS1, ENSG00000201533, CLGN, ELMOD2, GUSBP5, GYPE, GYPB, GYPA, HHIP, OTUD4, ENSG00000151611, LSM6, RPS3A, PRSS48, AC079340.1,
ENSG00000287642, MND1, TMEM131L, ENSG00000249819, PPID, FNIP2, ENSG00000250027, NPY1R, GALNT7-DT, HMGB2, ENSG00000288728, MIR4276, CDKN2AIP, ING2, ING2-DT, TRAPPC11, RWDD4, AC107222.2, ENSG00000271538, CASP3, PRIMPOL, CENPU, MIR3945HG, LRP2BP, ANKRD37,
CCDC110, ENSG00000249679, CYP4V2, FLJ38576, MTNR1A, ENSG00000272297, FRG1, FRG1-DT, EXOC3, SLC9A3-OT1, ENSG00000225138, LOC124900931, ENSG00000188002, SDHAP3, ENSG00000288549, LINC02236, MTRR, FASTKD3, AC116361.1, ROPN1L, ENSG00000250600, GUSBP1, GOLPH3, ENSG00000272086, NPR3,
LOC124900637, ENSG00000250914, LOC124900957, ENSG00000290548, RAD1, BRIX1, DAB2, ENSG00000289699, TTC33, PRKAA1, ENSG00000288911, RIMOC1, AC008875.3, ANXA2R, ENSG00000177738, C5orf34, AC114956.1, PAIP1, NDUFS4, SNX18, MCIDAS, MTREX, DHX29, AC008914.1, ANKRD55-AS1,
ENSG00000289152, ZSWIM6, ENSG00000288936, HTR1A, TRIM23, TRAPPC13, SHLD3, ENSG00000269961, MAST4, ENSG00000229666, AC093523.1, SLC30A5, TAF9, FCHO2, ENSG00000272081, LOC340090, LINC01332, IQGAP2, WDR41, ARSB, HOMER1, THBS4-AS1, ZFYVE16, ENSG00000289317, AC008434.1,
MSH3, DHFR, AC026726.1, ATG10, RASA1, ENSG00000250705, POLR3G, MBLAC2, LYSMD3, ARRDC3-AS1, RHOBTB3, GLRX, FABP5P5, CAST, AC020900.1, LIX1, AC008522.1, FER, ATG12, AP3S1, COMMD10, ENSG00000271918, DTWD2, DMXL1, ENSG00000249494,
HSD17B4, CEP120, LMNB1, LMNB1-DT, SLC12A2, SLC12A2-DT, FNIP1, ENSG00000273217, ENSG00000279584, SLC22A4, ENSG00000197536, ENSG00000283782, RAD50, SHROOM1, AFF4, AFF4-DT, VDAC1, AC008608.2, CDKL3, UBE2B, ENSG00000273345, JADE2, CAMLG, PCBD2, ENSG00000279799,
PITX1, AC008406.3, KDM3B, EGR1, ENSG00000289267, ENSG00000280987, SNHG4, PAIP2, SPATA24, DNAJC18, AC008667.3, AC008667.4, PURA, LOC124900193, ENSG00000254363, CYSTM1, AC008438.2, PCDHB3, PCDHB9, PCDHGA2, PCDHGB1, AC005618.3, PCDHGB5, PCDHGA10, PCDHGB7,
PCDHGA11, DIAPH1, ENSG00000228737, FCHSD1, RNF14, NDFIP1, SPRY4, LINC01844, TCERG1, ENSG00000253865, MIR145, RNU6-588P, PPARGC1B, RPS14, ENSG00000253852, RBM22, SMIM3, IRGM, SLC36A1, AC011374.1, G3BP1, ATOX1, LOC100652758, LARP1, CNOT8,
FAXDC2, GEMIN5, MRPL22, HAVCR2, MED7, LSM11, CLINT1, AC025437.4, ENSG00000279204, RNF145, ENSG00000249738, PWWP2A, ZBED8, HMMR, NUDCD2, RARS1, KRT18P41, LCP2, ENSG00000288615, STK10, UBTD2, LOC105377727, ENSG00000253445, DUSP1, LOC105377730,
ENSG00000289170, RPL26L1, RPL26L1-AS1, ATP6V0E1, BNIP1, ENSG00000253172, FAF2, UIMC1, FGFR4, GRK6, PDLIM7, DOK3, DDX41, RMND5B, NHP2, ENSG00000289726, COL23A1, ZNF354A, CCDC86P2, ZNF879, CANX, MGAT4B, MGAT1, ENSG00000280161, LINC00847,
HEIH, LINC01962, TRIM7, ENSG00000233937, DUSP22, ENSG00000287265, ENSG00000218027, LINC01600, LINC02521, MYLK4, WRNIP1, SERPINB1, SERPINB9, RIPK1, ENSG00000272277, TUBB2A, AL138831.2, ENSG00000288904, ECI2, ECI2-DT, AL136309.4, RPP40, LYRM4-AS1, FARS2, LYRM4,
ENSG00000279368, RREB1, ENSG00000238221, BLOC1S5, BLOC1S5-TXNDC5, MAK, ELOVL2, ELOVL2-AS1, SMIM13, AL139807.1, HIVEP1, EDN1, LOC100130357, AL008729.2, SIRT5, NOL7, ENSG00000261071, ENSG00000285639, JARID2, JARID2-AS1, MYLIP, GMPR, FAM8A1, ENSG00000286885, TPMT,
KDM1B, LNC-LBCS, E2F3, ALDH5A1, KIAA0319, LINC02980, H4C2, H1-2, H2BC4, ENSG00000291336, H2BC6, ENSG00000283064, H4C4, H4C5, H2AC9P, H3C9P, LOC101928743, ENSG00000290055, HMGN4, ENSG00000286819, Z98745.2, LINC01623, GABBR1, AL645939.5, ENSG00000280128,
ENSG00000288805, PRR3, GNL1, DHX16, PPP1R18, DDR1, SFTA2, ENSG00000233529, PSORS1C1, HCG27, AL662844.4, ENSG00000228432, HLA-B, AL671883.3, MICA-AS1, MICA, ENSG00000288587, LINC01149, MICB, MICB-DT, NFKBIL1, ATP6V1G2, ATP6V1G2-DDX39B, PRRC2A, ENSG00000289375,
ABHD16A, DDAH2, VARS1, HSPA1A, HSPA1L, SNORD48, SNHG32, GPSM3, ENSG00000225914, TAP2, ENSG00000250264, TAP1, PSMB9, BRD2, AL645941.1, SLC39A7, RNY4P10, RXRB, B3GALT4, RGL2, ENSG00000289100, DAXX, KIFC1, BAK1, ITPR3,
GRM4, HMGA1, ENSG00000288879, SMIM29, SMIM29-AS1, NUDT3, ATP6V1FP1, SNRPC, TCP11, DEF6, PPARD, TEAD3, FKBP5, PI16, FGD2, RNF8, ZFAND3, ZFAND3-DT, BTBD9, KCNK5, TDRG1, LINC00951, ENSG00000237947, UNC5CL, NFYA,
OARD1, TREML2, TFEB, ENSG00000124593, FRS3, PRICKLE4, TOMM6, BYSL, MED20, ENSG00000288721, ATP6V0CP3, TBCC, CNPY3, ENSG00000287825, SRF, DNPH1, XPO5, POLH, ENSG00000231881, SLC29A1, HSP90AB1, SLC35B2, NFKBIE, AARS2, SUPT3H,
RUNX2, ENSG00000271857, CD2AP, ENSG00000270761, CENPQ, MMUT, EFHC1, TRAM2, TRAM2-AS1, GSTA4, RN7SK, GCLC, DST, BEND6, ZNF451, PRIM2, LINC00680, LOC101927293, ENSG00000283352, PTP4A1, AL135905.1, LOC128125822, LMBRD1, ENSG00000237643, SMAP1,
ENSG00000226840, ENSG00000290002, MYO6, IRAK1BP1, PHIP, AL356776.2, TENT5A, UBE3D, DOP1A, ME1, SNX14, SYNCRIP, ENSG00000271793, ENSG00000111850, ENSG00000279565, UBE2J1, ANKRD6, UFL1, ENSG00000233797, NDUFAF4, MMS22L, MIR2113HG, POU3F2, TSTD3P, CCNC,
LIN28B, ENSG00000284999, PRDM1, CRYBG1, AL356859.1, RNU6-527P, MTRES1, BEND3, RNU6-1299P, FOXO3, SESN1, CEP57L1, CD164, AL359711.2, SMPD2, PPIL6, ENSG00000286691, CDK19, REV3L, TRAF3IP2-AS1, HDAC2, ENSG00000228624, TRAPPC3L, CALHM5, NUS1,
ENSG00000289372, ASF1A, MAN1A1, AL078600.1, ENSG00000277408, SMPDL3A, TPD52L1, HINT3, RNF146, MED23, ENPP3, SLC18B1, RPS12, SNORD101, ENSG00000223586, SGK1, HBS1L, LOC124901405, LOC124901407, ENSG00000216519, MAP7, MAP7-AS1, MAP3K5, TNFAIP3, HEBP2,
ENSG00000215878, REPS1, VTA1, NMBR, PLAGL1, RAB32, TAB2, PPIL4, GINM1, LATS1, NUP43, PCMT1, ZBTB2, DCPH1, RMND1, SCAF8, ENSG00000220347, ARID1B, SYNJ2, TMEM181, DYNLT1, EZR, RSPH3, TAGAP-AS1, IGF2R,
LPAL2, PACRG, PRKN, AL627443.3, MPC1, ENSG00000261420, CEP43, Z94721.1, ENSG00000272980, Z94721.3, WDR27, C6orf120, ENSG00000285733, LOC105375118, PDGFA, PDGFA-DT, GET4, AC073957.1, GPR146, GPER1, INTS1, ELFN1, EIF3B, BRAT1, AC072054.1,
RADIL, RNF216P1, TNRC18, ENSG00000290091, AC092171.4, LINC02983, ENSG00000273084, ACTB, FSCN1, RNF216, CCZ1, RNU6-218P, FAM220A, SMIM10L3, KDELR2, DAGLB, INTS15, LOC124901582, ZNF316, ENSG00000290835, CCZ1B, LOC107986763, RPA3, UMAD1, ENSG00000283549,
ICA1, ENSG00000229970, ENSG00000244239, VWDE, SCIN, ARL4A, SP4, ENSG00000290069, ENSG00000105889, IL6, IL6-AS1, SNHG26, MALSU1, ENSG00000289109, AC003093.1, OSBPL3, HOXA-AS3, HIBADH, MTURN, ZNRF2, ENSG00000223419, ENSG00000237004, RP9P, ENSG00000287249, DPY19L1,
HERPUD2, HERPUD2-AS1, EEPD1, MATCAP2, TRGV7, ENSG00000226212, TRG-AS1, TRGV3, TRGV2, MPLKIP, SUGCT, ENSG00000290065, C7orf25, STK17A, POLR2J4, ENSG00000273432, ENSG00000290872, POLM, YKT6, PURB, AC004854.2, ELK1P1, SYSRN, LINC03211, UPP1,
ZPBP, ENSG00000287521, LANCL2, CCT6A, PSPH, CHCHD2, ZNF138, ERV3-1, GUSB, TPST1, ENSG00000177418, TMEM248, BAZ1B, BCL7B, TBL2, VPS37D, ENSG00000225969, ELN, GTF2I, HIP1, RHBDD2, POR, MIR4651, TMEM120A, SRRM3,
HSPB1, ENSG00000232756, DMTF1, DMTF1-AS1, DBF4, SLC25A40, STEAP1, CFAP69, ENSG00000289836, CYP51A1, CYP51A1-AS1, ANKIB1, KRIT1, ENSG00000285953, ENSG00000289027, AC007566.1, FAM133B, HEPACAM2, COL1A2, CASD1, ENSG00000231170, SLC25A13, CCZ1P1, ENSG00000284707, LMTK2,
BAIAP2L1, TRRAP, ARPC1A, ENSG00000284292, LOC105375421, ZSCAN25, CYP3A5, ZSCAN21, ZNF3, COPS6, MCM7, AP4M1, AC073842.1, TRAPPC14, MIR4658, PVRIG, MEPCE, PPP1R35, PPP1R35-AS1, ENSG00000289760, NYAP1, AC092849.3, ENSG00000184414, ENSG00000289886, LRCH4,
FBXO24, PCOLCE, TFR2, GNB2, GIGYF1, POP7, EPHB4, SLC12A9, SLC12A9-AS1, ACHE, AP1S1, VGF, PLOD3, ZNHIT1, CUX1, POLR2J, POLR2J3-UPK3BL2, POLR2J3, FAM185A, AC105052.5, PMPCB, ENSG00000228393, KMT2E, ENSG00000239569, NAMPT,
NAMPT-AS1, CCDC71L, HBP1, LRRN3, TMEM168, CAV1, ENSG00000235945, AC006364.1, FAM3C, ENSG00000289345, ARF5, METTL2B, RNY1P11, LOC105375501, ENSG00000290319, LINC03008, CPA1, CYREN, AC083862.3, STRA8, NUP205, STMP1, CREB3L2, TRIM24, TBXAS1,
PARP12, KDM7A, KDM7A-DT, NDUFB2, NDUFB2-AS1, SSBP1, WEE2-AS1, TRBV8-1, TRBV5-5, TRBV5-7, TRBV14, KEL, ZYX, FAM131B-AS2, LOC154761, ENSG00000270729, OR2Q1P, EZH2, PDIA4, ZNF786, ZNF398, ZNF282, ZNF212, AC073314.1, AC004877.1,
ATP6V0E2, ATP6V0E2-AS1, ACTR3C, LRRC61, REPIN1, LOC728743, ENSG00000289052, KCNH2, SLC4A2, AGAP3, GBX1, RHEB, GALNT11, KMT2C, LINC01003, AC099552.5, INSIG1, INSIG1-DT, LOC105375594, RBM33, RBM33-DT, AC009403.2, LMBR1, NOM1, ERICH1,
AC100810.3, CLN8-AS1, LINC03021, AC018398.1, RNU7-55P, PPP1R3B, ENSG00000248538, PRSS51, ENSG00000253695, PINX1, TDH-AS1, NEIL2, LONRF1, TUSC3, PCM1, DMTN, BMP1, SLC39A14, LOC105379321, AC037441.2, RHOBTB2-AS1, TNFRSF10A, TNFRSF10A-DT, CHMP7, R3HCC1,
LOC105379327, AC107373.3, BNIP3L, PBK, LOC100130612, SCARA5, EXTL3, LOC107986935, GTF2E2, PPP2CB, TEX15, AC137579.1, ERLIN2, LOC102723701, EIF4EBP1, DDHD2, AC084024.4, ADAM3A, ENSG00000254067, ANK1, ENSG00000289514, AC027702.1, ENSG00000289603, AP3M2, AC103724.3,
SLC20A2, SMIM19, RNU1-124P, POMK, CEBPD, MCM4, PRKDC, UBE2V2, RPS20, SNORD54, ENSG00000253603, AC068389.2, RRS1, RRS1-DT, CSPP1, COPS5, ENSG00000247570, TRAM1, LACTB2-AS1, LACTB2, XKR9, ENSG00000285579, STAU2, MIR5708, CHMP4C,
SNX16, LINC02235, RBIS, CA1, CA2, ENSG00000253549, PARAIL, OSGIN2, NBN, TMEM64, LOC124906712, RUNX1T1, AC010834.1, VIRMA, VIRMA-DT, DPY19L4, NDUFAF6, PLEKHF2, MTERF3, PTDSS1, CPQ, MTDH, AP002982.2, COX6C, AC105328.1,
RNF19A, ANKRD46, PABPC1, ENSG00000202360, ZNF706, KLF10, LOC101927245, ENSG00000253669, AZIN1, ENSG00000289653, ENSG00000253320, ATP6V1C1, AP003550.1, SLC25A32, DCAF13, LOC101927413, PKHD1L1, SYBU, ENSG00000248050, CSMD3, AC055788.1, DERL1, TBC1D31, SACK1A, ENSG00000253258,
ATAD2, NTAQ1, RNF139, RNF139-DT, TRIB1, ENSG00000253438, CCAT2, CASC11, MYC, MIR1205, ENSG00000254275, CYRIB, ENSG00000253720, DNAAF11, NDRG1, LOC101927822, CHRAC1, AGO2, ENSG00000280303, PTK2, PTP4A3, TSNARE1, AC134682.1, LY6E, ENSG00000247317,
LY6S-AS1, ZFP41, ENSG00000264668, GLI4, MINCR, ZNF696, ENSG00000272172, TOP1MT, MAFA, GSDMD, SACK1H, IQANK1, MIR4664, SCRIB, PUF60, ENSG00000287222, PLEC, HGH1, AC233992.1, ADCK5, CPSF1, AC233992.3, KIFC2, SLC33A2, ARHGAP39,
ZNF251, ZNF34, ZNF517, ZNF7, COMMD5, ZNF250, ENSG00000255530, DDX11L5, PUM3, ENSG00000289552, RFX3, ENSG00000232104, ENSG00000288963, PLPP6, AK3, AL353151.2, JAK2, INSL6, ERMP1, KDM4C, ATP5PDP3, AL137017.1, ENSG00000215237, ENSG00000291185, PSIP1,
SAXO1, RRAGA, DENND4C, ENSG00000231909, AL591222.1, IFT74, PLAA, TOPORS, TZMP1, ENSG00000288684, DNAJA1, APTX, SPINK4, AQP3, TRBV20OR9-2, UBAP2, RN7SKP114, ENSG00000288949, DCAF12, MYORG, LOC730098, AL162231.2, ENSG00000261215, ENSG00000288583, PIGO,
PIGO-AS1, ATOSB, LOC101926948, CCDC107, RMRP, CLTA, RNU6-677P, TOMM5, ENSG00000256966, DCAF10, SLC25A51, ALDH1B1, FRG1HP, ENSG00000278077, ENSG00000288225, FRG1JP, ENSG00000172014, ANKRD20A5P, ZNG1E, FXN, ENSG00000285130, ENSG00000289159, C9orf40, ENSG00000203321, CARNMT1,
RFK, GCNT1, GKAP1, LOC124900638, KIF27, HNRNPK, RMI1, GAS1RR, ENSG00000288968, CTSL, ENSG00000285907, ENSG00000289123, ROR2, ENSG00000225511, ENSG00000290644, BICD2, ENSG00000289031, MIRLET7A1HG, ZNF169, ENSG00000158169, PRXL2C, ZNF510, CTSV, AL590705.1, ENSG00000254483,
SUGT1P4-STRA6LP, TDRD7, AL512590.3, TSTD2, NCBP1, TRMO, AL499604.1, HEMGN, ANP32B, ALDOB, ENSG00000270982, AL359182.1, CT70, FSD1L, RAD23B, AL359552.1, ELP1, ABITRAM, CTNNAL1, SHOC1, PTBP3, INIP, ALAD, POLE3, C9orf43,
COL27A1, WHRN, TEX48, GSN, STOM, LOC102723324, TTLL11, PTGS1, PDCL, PSMB7, NR6A1, WDR38, GOLGA1, SCAI, PPP6C, AL161731.1, ZBTB34, TOR2A, SH2D3C, CDK9, MIR3960, MIR2861, MIR4672, ST6GALNAC6, LOC124902280,
ENSG00000234771, PTGES2, PTGES2-DT, BBLN, TRUB2, COQ4, SLC27A4, TMSB4XP4, CERCAM, SPTAN1, LOC101929270, SET, PKN3, ZDHHC12, ENSG00000223478, ENDOG, SH3GLB2, ENSG00000204055, LOC124900275, ASB6, UBE2V1P4, TOR1A, ENSG00000288956, FNBP1, AL136141.1,
GPR107, ENSG00000289226, ENSG00000289933, PRRC2B, RAPGEF1, SETX, BARHL1, TSC1, GFI1B, WDR5, ENSG00000273249, LINC02907, PPP1R26, MRPS2, PIERCE1, KCNT1, TMEM250, LOC107987142, CARD9, ENSG00000289701, EGFL7, SNHG7, SNORA17A, SNORA17B, ENSG00000281808,
LCN8, TMEM141, ENSG00000272896, RABL6, AJM1, FBXW5, C8G, ABCA2, NPDC1, RNF224, NELFB, TOR4A, NRARP, EXD3, NOXA1, ENTPD8, MIR7114, MRPL41, DPH7, EHMT1, ARRDC1-AS1, GTPBP6, ENSG00000169093, CD99, TBL1X,
CLCN4, ARHGAP6, GEMIN8, MOSPD2, FANCB, AP1S2, ENSG00000289237, EIF1AX, RPS6KA3, MBTPS2, CXorf58, APOO, EIF2S3, ZFX, ZFX-AS1, POLA1, MAGEB2, TAB3, RPGR, AF241728.1, ENSG00000238123, ENSG00000289068, ENSG00000289570, ENSG00000288856, MED14,
ENSG00000234636, USP9X, DDX3X, NDUFB11, RBM10, USP11, ZNF41, ENSG00000196741, TIMP1, SLC38A5, TBC1D25, RBM3, AC115618.1, SUV39H1, GATA1, ENSG00000279155, KCND1, WDR45, ENSG00000288053, MAGIX, SYP, USP27X-DT, USP27X, CCNB3, GSPT2,
KANTR, KDM5C, SMC1A, RIBC1, MAGED2, VCF2, SPIN4, AMER1, AL356317.2, MIR223HG, OPHN1, YIPF6, ENSG00000289038, IGBP1, DLG3, RPS4X, JPX, ENSG00000274430, ENSG00000276784, PGK1, ATP7A, ENSG00000248503, APOOL, SATL1, NDUFA5P7,
CENPI, TIMM8A, ARMCX6, ENSG00000223546, BEX4, MORF4L2, ENSG00000231154, DNAAF6, NUP62CL, ACSL4, ENSG00000289365, ENSG00000289870, ALG13, ENSG00000241743, DOCK11, SLC25A5, SLC25A5-AS1, RPL39, LOC107985694, RNF113A, NDUFA1, CUL4B, MCTS1, XIAP, STAG2,
ENSG00000232412, OCRL, ZDHHC9, ENSG00000235189, ZNF280C, ENSG00000225046, RAP2C, RAP2C-AS1, HPRT1, PABIR3, PABIR2, CT45A1, SAGE1, CT45A10, ARHGEF6, ENSG00000176289, AC244197.2, TMEM185A, MAGEA8, ENSG00000230899, EOLA2, EOLA2-DT, ENSG00000063587, PNCK, SLC6A8,
ENSG00000232725, ARHGAP4, HCFC1, TMEM187, FLNA, AC245140.3, EMD, UBL4A, IKBKG, MPP1, ENSG00000235991, CLIC2, IL9R
